Organism: Homo sapiens
Source: Harmonizome dataset HPO Gene-Disease Associations
Set type: phenotype
Association: gene-phenotype associations by mapping disease genes to disease phenotypes
Measurement: association by data aggregation

Genes (325):
AARS2, AGGF1, AGPAT2, AIP, AIRE, AKT1, AKT2, ALMS1, ANOS1, ANTXR1, ANTXR2, APC, AR, ARL6, ARMC5, ARVCF, ATM, AXIN1, AXIN2, B3GLCT, BAX, BAZ1B, BBIP1, BBS1, BBS10,
BBS12, BBS2, BBS4, BBS5, BBS7, BBS9, BCOR, BMP15, BMP4, BMPR1A, BMPR1B, BRCA1, BRCA2, BRIP1, BSCL2, BUB1, BUB1B, BUB3, CARD9, CAV1, CBX2, CCNQ, CDH1, CEP290, CEP57,
CHD7, CHRM3, CLEC7A, CLIP2, CLPP, COL3A1, COL7A1, COMT, COX7B, CREBBP, CTC1, CTDP1, CTNNB1, CXCR4, CYP11B1, CYP17A1, CYP19A1, DCAF17, DCC, DHCR7, DHH, DIAPH2, DKC1, DLL3, DMRT1,
DMRT2, DUSP6, EIF2B1, EIF2B2, EIF2B3, EIF2B4, EIF2B5, ELN, EP300, EPCAM, ERCC4, ERCC8, ESCO2, ESR1, EVC, EVC2, EWSR1, F10, F2, F5, F7, FANCA, FANCB, FANCC, FANCD2,
FANCE, FANCF, FANCG, FANCI, FANCL, FANCM, FEZF1, FGA, FGB, FGF17, FGF20, FGF8, FGFR1, FGFR2, FGFR3, FGG, FH, FIGLA, FLCN, FLRT3, FMR1, FOS, FOXL2, FRAS1, FREM1,
FREM2, FSHB, FSHR, GALT, GATA3, GATA4, GFI1B, GHR, GNAS, GNRHR, GP1BA, GP1BB, GP6, GP9, GRIP1, GTF2I, GTF2IRD1, H6PD, HARS2, HCCS, HDAC8, HES7, HESX1, HFE, HFM1,
HIRA, HMGA2, HNF1A, HNF1B, HOXA13, HOXD13, HS6ST1, HSD17B4, HYLS1, IDH1, IDH2, IFT27, IL10RB, IL17F, IL17RA, IL17RD, INSR, IRF6, ITGA2B, ITGA8, ITGB3, KIF7, KISS1R, KLLN, KRAS,
LARS2, LFNG, LHX1, LHX4, LIMK1, LMNA, LRP2, LRRFIP2, LZTFL1, MAP3K1, MCC, MCFD2, MESP2, MKKS, MKS1, MLH1, MLH3, MNX1, MSH2, MSH6, MSX1, MYH9, NBEAL2, NBN, NDN,
NHP2, NIN, NIPBL, NOBOX, NOP10, NPHP1, NR0B1, NR3C1, NR5A1, NRAS, NSDHL, NSMF, OFD1, PALB2, PAPSS2, PAX2, PAX3, PCSK1, PDGFRL, PHGDH, PIK3CA, PLAU, PLG, PLIN1, PMM2,
PMS1, PMS2, POF1B, POLG, POR, PPARG, PPP1R3A, PRKAR1A, PRKN, PRLR, PROK2, PROKR2, PSMC3IP, PTCH1, PTCH2, PTEN, PTH1R, PTPN11, PTPN12, PTPRJ, RAD21, RAD51C, RAD54B, RARB, RBM8A,
RECQL4, RET, RFC2, RNF216, RPS6KA3, RTEL1, SALL1, SALL4, SDCCAG8, SDHB, SDHC, SDHD, SEMA3A, SEMA3E, SERPINE1, SETBP1, SF3B4, SLX4, SMAD3, SMC1A, SMC3, SNRPN, SOX10, SOX18, SOX3,
SOX9, SPRY4, SRD5A2, SRY, SSTR5, STAG3, STAT1, STK11, STRA6, SUFU, TAC3, TACR3, TBL2, TBX1, TBX3, TBX6, TERC, TERT, TGFBR1, TGFBR2, THOC6, TINF2, TNXB, TP53, TP63,
TRAF3IP2, TRIM32, TRMT10A, TSC1, TSC2, TTC8, TWNK, UBR1, UFD1, USB1, VAMP7, VANGL1, VWF, WAS, WDPCP, WDR11, WIPF1, WNT10A, WNT3, WNT4, WNT7A, WRAP53, WRN, WT1, WWOX

Gene set: abnormality of female internal genitalia
An abnormality of the female internal genitalia. (Human Phenotype Ontology, HP_0000008)
Link: http://compbio.charite.de/hpoweb/showterm?id=HP:0000008
